GO term: glutamyl-tRNA aminoacylation
Species: Xenopus tropicalis
Database: Gene Ontology annotations
Description: The process of coupling glutamate to glutamyl-tRNA, catalyzed by glutamyl-tRNA synthetase. The glutamyl-tRNA synthetase is a class-I synthetase. The activated amino acid is transferred to the 2'-OH group of a glutamic acid-accetping tRNA. The 2'-O-aminoacyl-tRNA will ultimately migrate to the 3' position via transesterification.
Identifier: GO:0006424
Parent terms: is a tRNA aminoacylation for protein translation
Aspect: biological process
Evidence codes: IBA biological aspect of ancestor; IEA electronic annotation

Genes annotated directly (2):
- ears2 (glutamyl-tRNA synthetase 2, mitochondrial): acts upstream of or within, IEA | involved in, IBA
- eprs1 (glutamyl-prolyl-tRNA synthetase 1): acts upstream of or within, IEA
